Organism: Rattus norvegicus
Source: Rat Genome Database disease ontology annotations
Evidence codes: IEP expression pattern; ISO sequence orthology

Genes annotated directly (5):
- App (amyloid beta precursor protein): ISO PMID:1677459
- Bax (BCL2 associated X, apoptosis regulator): treatment, IEP PMID:18938189
- Bcl2 (BCL2, apoptosis regulator): treatment, IEP PMID:18938189
- G6pd (glucose-6-phosphate dehydrogenase): treatment, IEP PMID:21279683
- Il2 (interleukin 2): severity, ISO PMID:8586980

Disease: Multi-Infarct Dementia
Loss of higher cortical functions with retained awareness due to multiple cortical or subcortical CEREBRAL INFARCTION. Memory, judgment, attention span, and impulse control are often impaired, and may be accompanied by PSEUDOBULBAR PALSY; HEMIPARESIS; reflex abnormalities, and other signs of localized neurologic dysfunction. (From Adams et al., Principles of Neurology, 6th ed, p1060)
Identifier: DOID:9005181
Synonyms: dementia multi-infarcts; lacunar dementia; multiinfarct dementia; multi-infarct dementias; multiinfarct dementias
Parent terms: is a cerebral infarction; is a vascular dementia
